Organism: Homo sapiens
Source: Probes & Drugs

Targets (19):
- GMNN (geminin DNA replication inhibitor): biochemical pActivity 5.4
- CYP2D6 (cytochrome P450 family 2 subfamily D member 6 (gene/pseudogene)): biochemical pActivity 4.4
- PMP22 (peripheral myelin protein 22): biochemical pActivity 4.52
- ABCC1 (ATP binding cassette subfamily C member 1 (ABCC1 blood group)): cellular pActivity 4.38
- NFKB1 (nuclear factor kappa B subunit 1): biochemical pActivity 5.0
- NFO: biochemical pActivity 5.2
- LMNA (lamin A/C): biochemical pActivity 4.8
- CYP3A4 (cytochrome P450 family 3 subfamily A member 4): biochemical pActivity 4.9
- TP53 (tumor protein p53): biochemical pActivity 4.65
- BLM (BLM RecQ like helicase): biochemical pActivity 4.7
- THPO (thrombopoietin): biochemical pActivity 5.4
- TSHR (thyroid stimulating hormone receptor): biochemical pActivity 4.8
- CYP1A2 (cytochrome P450 family 1 subfamily A member 2): biochemical pActivity 6.4
- TGR: biochemical pActivity 5.25
- ALDH1A1 (aldehyde dehydrogenase 1 family member A1): biochemical pActivity 4.85
- MAPT (microtubule associated protein tau): biochemical pActivity 4.55
- CHRM1 (cholinergic receptor muscarinic 1): biochemical pActivity 6.28
- FTL (ferritin light chain): biochemical pActivity 4.35
- NPSR1 (neuropeptide S receptor 1): biochemical pActivity 4.6

Compound: ML002
